Organism: Homo sapiens
Source: Probes & Drugs

Targets (12):
- ALDH1A1 (aldehyde dehydrogenase 1 family member A1): biochemical pActivity 4.45
- DRD1 (dopamine receptor D1): biochemical pActivity 4.88
- DRD2 (dopamine receptor D2): biochemical pActivity 5.68
- DRD3 (dopamine receptor D3): biochemical pActivity 5.62
- DRD4 (dopamine receptor D4): biochemical pActivity 5.62
- DRD5 (dopamine receptor D5): biochemical pActivity 5.62
- GLA (galactosidase alpha): biochemical pActivity 4.4
- HPGD (15-hydroxyprostaglandin dehydrogenase): biochemical pActivity 4.55
- KDM4E (lysine demethylase 4E): biochemical pActivity 4.5
- MAPT (microtubule associated protein tau): biochemical pActivity 4.62
- PMP22 (peripheral myelin protein 22): biochemical pActivity 4.17
- RAD52 (RAD52 DNA repair protein): biochemical pActivity 4.97

Compound: APOCIDEINE
